Organism: Homo sapiens
Source: miEAA, NPInter mature

microRNAs (1):
hsa-miR-342-3p

microRNA set: SLC27A5
